motor neuron disease
Homo sapiens, Harmonizome dataset DISEASES Experimental Gene-Disease Association Evidence Scores

A neurodegenerative disease that is located_in the motor neurones. (Human Disease Ontology, DOID_231)

Set type: disease
Association: gene-disease associations by integrating evidence from experimental studies
Measurement: genetic association by data aggregation from genome-wide association and other genetic association studies

Genes (82):
UNC13A, SUSD2, MOB3B, C9orf72, WNT9A, KIFAP3, TIAM1, CAMK1G, ZNF746, ST3GAL3, DOCK1, PBDC1, TNN, CENPV, KCNS3, ARAP2, KIAA0513, STK36, NRXN1, PPARGC1A, LAMA3, PSD3, PPY2P, SCN8A, C4orf36,
EFEMP1, ARHGEF2, ITPR2, PRAG1, B4GALT6, TRIM27, IFRD1, PTPN2, INTS4, DPP6, FOLH1B, GOLGA8B, CSNK1G3, SLC18A1, ATXN1, FAS, NXPH1, FIRRM, DAB1, FMN2, SELL, PTPRF, ZFP64, CNOT2, KDM4A,
SUSD1, ERVFRD-1, FHDC1, NRXN3, ZIC5, SHROOM3, FAM149A, SCN7A, PCSK5, CNTN4, CPNE4, OR52K3P, SCAND3, SLC71A2, VIL1, METTL15, LINC02872, SLC39A11, DISC1, ANKS1B, SEMA6A, NT5C1A, MORN2, THSD7A, RBMS1,
AP3B1, OPRD1, SPAM1, MIR99AHG, KCNG2, LIPC, MYT1L
